# nras

Organism: Homo sapiens
Source: Harmonizome dataset GeneRIF Biological Term Annotations
Set type: biological term
Association: gene-biological term associations from literature-supported statements describing functions of genes
Measurement: association by literature curation

neuroblastoma RAS viral (v-ras) oncogene homolog. This is an N-ras oncogene encoding a membrane protein that shuttles between the Golgi apparatus and the plasma membrane. This shuttling is regulated through palmitoylation and depalmitoylation by the ZDHHC9-GOLGA7 complex. The encoded protein, which has intrinsic GTPase activity, is activated by a guanine nucleotide-exchange factor and inactivated by a GTPase activating protein. Mutations in this gene have been associated with somatic rectal cancer, follicular thyroid cancer, autoimmune lymphoproliferative syndrome, Noonan syndrome, and juvenile myelomonocytic leukemia. [provided by RefSeq, Jun 2011] (NCBI Entrez Gene Database, 4893)

Genes (59):
- IRS1 (insulin receptor substrate 1)
- RASGRP1 (RAS guanyl releasing protein 1)
- MAP2K1 (mitogen-activated protein kinase kinase 1)
- HRAS (HRas proto-oncogene, GTPase)
- GNAQ (G protein subunit alpha q)
- MMP2 (matrix metallopeptidase 2)
- RET (ret proto-oncogene)
- MIR506 (microRNA 506)
- GSN (gelsolin)
- NF1 (neurofibromin 1)
- MET (MET proto-oncogene, receptor tyrosine kinase)
- BMP2 (bone morphogenetic protein 2)
- MAP2K2 (mitogen-activated protein kinase kinase 2)
- RASSF7 (Ras association domain family member 7)
- MC1R (melanocortin 1 receptor)
- CXCL12 (C-X-C motif chemokine ligand 12)
- VEGFA (vascular endothelial growth factor A)
- DCN (decorin)
- AKT1 (AKT serine/threonine kinase 1)
- SRSF2 (serine and arginine rich splicing factor 2)
- MIR148B (microRNA 148b)
- TERT (telomerase reverse transcriptase)
- GOLGA7 (golgin A7)
- USP17L9P (ubiquitin specific peptidase 17 like family member 9, pseudogene)
- KIT (KIT proto-oncogene, receptor tyrosine kinase)
- BRAF (B-Raf proto-oncogene, serine/threonine kinase)
- SOS1 (SOS Ras/Rac guanine nucleotide exchange factor 1)
- RAF1 (Raf-1 proto-oncogene, serine/threonine kinase)
- ITGA5 (integrin subunit alpha 5)
- BCL2L11 (BCL2 like 11)
- PIK3CG (phosphatidylinositol-4,5-bisphosphate 3-kinase catalytic subunit gamma)
- CDKN1A (cyclin dependent kinase inhibitor 1A)
- NOS3 (nitric oxide synthase 3)
- KRAS (KRas proto-oncogene, GTPase)
- CTNNB1 (catenin beta 1)
- MYC (MYC proto-oncogene, bHLH transcription factor)
- EGFR (epidermal growth factor receptor)
- ROCK1 (Rho associated coiled-coil containing protein kinase 1)
- ZDHHC9 (zDHHC palmitoyltransferase 9)
- CSF1 (colony stimulating factor 1)
- MIR214 (microRNA 214)
- CD200 (CD200 molecule)
- FGF23 (fibroblast growth factor 23)
- CDKN2A (cyclin dependent kinase inhibitor 2A)
- PIK3CA (phosphatidylinositol-4,5-bisphosphate 3-kinase catalytic subunit alpha)
- GNA11 (G protein subunit alpha 11)
- IL6 (interleukin 6)
- PTEN (phosphatase and tensin homolog)
- MIR145 (microRNA 145)
- CXCR4 (C-X-C motif chemokine receptor 4)
- TP53 (tumor protein p53)
- PTCH1 (patched 1)
- NRAS (NRAS proto-oncogene, GTPase)
- TGFB1 (transforming growth factor beta 1)
- FLT3 (fms related receptor tyrosine kinase 3)
- CCND1 (cyclin D1)
- JUN (Jun proto-oncogene, AP-1 transcription factor subunit)
- NCOA4 (nuclear receptor coactivator 4)
- CCN2 (cellular communication network factor 2)
